microRNA set: PSMB4
Species: Homo sapiens
Database: miEAA, miRTarBase mature

microRNAs (1):
- hsa-miR-25-3p
